# CDP-diacylglycerol-glycerol-3-phosphate 3-phosphatidyltransferase activity

Organism: Bos taurus
Source: Gene Ontology annotations
Aspect: molecular function
Evidence codes: IBA biological aspect of ancestor; IEA electronic annotation

Catalysis of the reaction: sn-glycerol 3-phosphate + CDP-diacylglycerol = 3-(3-sn-phosphatidyl)-sn-glycerol 1-phosphate + CMP + H+.

Genes annotated directly (1):
- PGS1 (phosphatidylglycerophosphate synthase 1): enables, IEA; IBA

Identifier: GO:0008444
Parent terms: is a CDP-alcohol phosphatidyltransferase activity
